# PMC8564675-mmc3.xlsx-201703-TBP Intra-1-Subunit1 TBP

Organism: Homo sapiens
Source: Enrichr library Rummagene transcription factors
Set type: gene sets mined from supplementary tables of open-access papers
Resource: https://rummagene.com/

Genes (21):
TAF6, TAF4, TAF2, TAF1A, TAF10, TAF1C, TAF1L, TAF4B, TAF12, TAF13, TAF7, TAF3, TAF5, BTAF1, TAF9B, TAF8, TAF9, TAF1D, TAF1, TBP, TAF11

Study: PMC8564675
